Organism: Homo sapiens
Source: Harmonizome dataset InterPro Predicted Protein Domain Annotations
Set type: protein domain
Association: protein-protein domain associations by sequence similarity to domain signatures
Measurement: association by computational motif search

Genes (7):
EXOSC4 EXOSC5 EXOSC6 EXOSC7 EXOSC8 EXOSC9 PNPT1

Set: Exoribonuclease, phosphorolytic domain 1
Link: https://www.ebi.ac.uk/interpro/entry/IPR001247
